Gene set: Nicotinic acid mononucleotide
Species: Homo sapiens
Database: Harmonizome dataset MW Enzyme Metabolite Associations
Link: https://www.kegg.jp/entry/C01185
Set type: metabolite
Association: protein-metabolite associations from low-throughput or high-throughput metabolomics studies
Measurement: association by data aggregation

Genes (9):
- ENPP1 (ectonucleotide pyrophosphatase/phosphodiesterase 1)
- NAPRT (nicotinate phosphoribosyltransferase)
- NMNAT1 (nicotinamide nucleotide adenylyltransferase 1)
- NMNAT2 (nicotinamide nucleotide adenylyltransferase 2)
- NMNAT3 (nicotinamide nucleotide adenylyltransferase 3)
- NMRK1 (nicotinamide riboside kinase 1)
- NT5C1B-RDH14 (NT5C1B-RDH14 readthrough)
- NUDT12 (nudix hydrolase 12)
- QPRT (quinolinate phosphoribosyltransferase)
